Compound: 5-(N-Methyl-N-isobutyl)amiloride
Species: Homo sapiens
Database: DSigDB
Evidence: ChEMBL activity

Targets (3):
- CYP1A2 (cytochrome P450 family 1 subfamily A member 2): AC50 794.33 nM
- CYP2D6 (cytochrome P450 family 2 subfamily D member 6 (gene/pseudogene)): AC50 39810.7 nM; Potency 39810.7 nM
- MPHOSPH8 (M-phase phosphoprotein 8): Potency 44668.4 nM
